# Natural killer cell, Bone marrow, Myeloma

Organism: Homo sapiens
Source: CellMarker 2.0
Tissue: Bone marrow
Condition: Myeloma

Marker genes (7):
- CD7 (CD7 molecule): experiment (PMID 33602683)
- GNLY (granulysin): experiment (PMID 33602683)
- KLRC2 (killer cell lectin like receptor C2): experiment (PMID 33602683)
- KLRD1 (killer cell lectin like receptor D1): experiment (PMID 33602683)
- KLRF1 (killer cell lectin like receptor F1): experiment (PMID 33602683)
- NCAM1 (neural cell adhesion molecule 1): experiment (PMID 33602683)
- NKG7 (natural killer cell granule protein 7): experiment (PMID 33602683)

Cell Ontology: CL:0000623
Papers: Adaptive Natural Killer Cells Facilitate Effector Functions of Daratumumab in Multiple Myeloma. Clinical cancer research : an official journal of the American Association for 2021 (PMID 33602683)
